Organism: Homo sapiens
Source: Human Phenotype Ontology gene annotations

Genes with this phenotype in their diseases (61):
- MADD (MAP kinase activating death domain): deeah syndrome (OMIM:619004, 9/12); neurodevelopmental disorder with dysmorphic facies, impaired speech, and hypotonia (OMIM:619005, 2/8)
- PDXK (pyridoxal kinase): neuropathy, hereditary motor and sensory, type VIc, with optic atrophy (OMIM:618511, 4/4)
- ATXN1 (ataxin 1): spinocerebellar ataxia type 1 (OMIM:164400, 2/5)
- GNB4 (G protein subunit beta 4): Charcot-Marie-Tooth disease dominant intermediate F (OMIM:615185, 5/7)
- VCP (valosin containing protein): Autosomal dominant Charcot-Marie-Tooth disease type 2Y (ORPHA:435387, occasional)
- FBN1 (fibrillin 1): Stiff skin syndrome (ORPHA:2833, occasional)
- PMP2 (peripheral myelin protein 2): Charcot-Marie-Tooth disease, demyelinating, type 1G (OMIM:618279, 3/3)
- NGF (nerve growth factor): hereditary sensory and autonomic neuropathy type 5 (OMIM:608654, 3/3)
- ATL3 (atlastin GTPase 3): neuropathy, hereditary sensory, type 1F (OMIM:615632, 6/7)
- SCN9A (sodium voltage-gated channel alpha subunit 9): paroxysmal extreme pain disorder (OMIM:167400)
- KCNQ1OT1 (KCNQ1 opposite strand/antisense transcript 1): Isolated hemihyperplasia (ORPHA:2128, occasional)
- NTNG1 (netrin G1): Atypical Rett syndrome (ORPHA:3095, occasional)
- ZEB2 (zinc finger E-box binding homeobox 2): Mowat-Wilson syndrome due to monosomy 2q22 (ORPHA:261537, occasional); Mowat-Wilson syndrome due to a ZEB2 point mutation (ORPHA:261552, occasional)
- GABBR2 (gamma-aminobutyric acid type B receptor subunit 2): Atypical Rett syndrome (ORPHA:3095, occasional)
- MPZ (myelin protein zero): Roussy-Lévy syndrome (ORPHA:3115, frequent)
- HNRNPK (heterogeneous nuclear ribonucleoprotein K): Neurodevelopmental disorder-craniofacial dysmorphism-cardiac defect-skeletal anomalies syndrome due to a point mutation (ORPHA:453504, occasional); Neurodevelopmental disorder-craniofacial dysmorphism-cardiac defect-skeletal anomalies syndrome due to 9q21.3 microdeletion (ORPHA:352665, occasional)
- PWRN1 (Prader-Willi region non-protein coding RNA 1): Prader-Willi syndrome (OMIM:176270, frequent)
- JAG1 (jagged canonical Notch ligand 1): Charcot-Marie-Tooth disease, axonal, Type 2HH (OMIM:619574, 3/8)
- PNPT1 (polyribonucleotide nucleotidyltransferase 1): Spinocerebellar ataxia type 25 (ORPHA:101111, frequent); spinocerebellar ataxia type 25 (OMIM:608703)
- SPTLC2 (serine palmitoyltransferase long chain base subunit 2): neuropathy, hereditary sensory and autonomic, type 1C (OMIM:613640, 2/2)
- MKRN3 (makorin ring finger protein 3): Prader-Willi syndrome (OMIM:176270, frequent)
- SNORD115-1 (small nucleolar RNA, C/D box 115-1): Prader-Willi syndrome (OMIM:176270, frequent)
- SMC1A (structural maintenance of chromosomes 1A): Atypical Rett syndrome (ORPHA:3095, occasional)
- AIFM1 (apoptosis inducing factor mitochondria associated 1): X-linked Charcot-Marie-Tooth disease type 4 (ORPHA:101078, frequent)
- RAI1 (retinoic acid induced 1): Smith-Magenis syndrome (ORPHA:819, frequent); Smith-Magenis syndrome (OMIM:182290, frequent)
- COX18 (cytochrome c oxidase assembly factor COX18): Charcot-Marie-tooth disease axonal type 2MM (OMIM:621488, 6/6)
- GDAP1 (ganglioside induced differentiation associated protein 1): Charcot-Marie-Tooth disease, axonal, with vocal cord paresis, autosomal recessive (OMIM:607706, 9/9); Autosomal recessive Charcot-Marie-Tooth disease with hoarseness (ORPHA:101097, very frequent); Charcot-Marie-Tooth disease type 4A (ORPHA:99948, frequent)
- NPAP1 (nuclear pore associated protein 1): Prader-Willi syndrome (OMIM:176270, frequent)
- HARS1 (histidyl-tRNA synthetase 1): Autosomal dominant Charcot-Marie-Tooth disease type 2W (ORPHA:488333, occasional)
- SNHG14 (small nucleolar RNA host gene 14): Prader-Willi syndrome (OMIM:176270, frequent)
- LMX1B (LIM homeobox transcription factor 1 beta): Nail-patella syndrome (ORPHA:2614, occasional)
- CHAMP1 (chromosome alignment maintaining phosphoprotein 1): neurodevelopmental disorder with hypotonia, impaired language, and dysmorphic features (OMIM:616579, 4/5)
- RFC1 (replication factor C subunit 1): cerebellar ataxia with neuropathy and bilateral vestibular areflexia syndrome (OMIM:614575, 21/27)
- SORD (sorbitol dehydrogenase): neuronopathy, distal hereditary motor, autosomal recessive 8 (OMIM:618912, 13/39)
- PMP22 (peripheral myelin protein 22): Roussy-Lévy syndrome (ORPHA:3115, frequent)
- KIF1A (kinesin family member 1A): hereditary spastic paraplegia 30B (OMIM:620607, 9/11)
- BAG3 (BAG cochaperone 3): Charcot-Marie-Tooth disease axonal type 2JJ (OMIM:621095, 2/2)
- ELP1 (elongator acetyltransferase complex subunit 1): Familial dysautonomia (ORPHA:1764, very frequent)
- PRPS1 (phosphoribosyl pyrophosphate synthetase 1): X-linked Charcot-Marie-Tooth disease type 5 (ORPHA:99014, frequent)
- GJB1 (gap junction protein beta 1): X-linked Charcot-Marie-Tooth disease type 1 (ORPHA:101075, frequent)
- MKRN3-AS1 (MKRN3 antisense RNA 1): Prader-Willi syndrome (OMIM:176270, frequent)
- HERC2 (HECT and RLD domain containing E3 ubiquitin protein ligase 2): Prader-Willi syndrome (OMIM:176270, frequent)
- HK1 (hexokinase 1): Charcot-Marie-Tooth disease type 4G (ORPHA:99953, occasional)
- MCM3AP (minichromosome maintenance complex component 3 associated protein): peripheral neuropathy, autosomal recessive, with or without impaired intellectual development (OMIM:618124, 1/9)
- ABCA1 (ATP binding cassette subfamily A member 1): Tangier disease (OMIM:205400)
- LIFR (LIF receptor subunit alpha): Stüve-Wiedemann syndrome (ORPHA:3206, frequent); Stüve-Wiedemann syndrome 1 (OMIM:601559, 6/6)
- H19 (H19 imprinted maternally expressed transcript): Isolated hemihyperplasia (ORPHA:2128, occasional)
- SCYL1 (SCY1 like pseudokinase 1): acute infantile liver failure-cerebellar ataxia-peripheral sensory motor neuropathy syndrome (OMIM:616719, 1/3)
- MAGEL2 (MAGE family member L2): Prader-Willi syndrome (OMIM:176270, frequent)
- CDKL5 (cyclin dependent kinase like 5): Atypical Rett syndrome (ORPHA:3095, occasional); CDKL5-deficiency disorder (ORPHA:505652, frequent)
- PWAR1 (Prader Willi/Angelman region RNA 1): Prader-Willi syndrome (OMIM:176270, frequent)
- IGF2 (insulin like growth factor 2): Isolated hemihyperplasia (ORPHA:2128, occasional)
- SH3TC2 (SH3 domain and tetratricopeptide repeats 2): Charcot-Marie-Tooth disease type 4C (ORPHA:99949, occasional)
- MFN2 (mitofusin 2): Autosomal dominant Charcot-Marie-Tooth disease type 2A2 (ORPHA:99947, frequent)
- SNORD116-1 (small nucleolar RNA, C/D box 116-1): Prader-Willi syndrome (OMIM:176270, frequent)
- HSPB1 (heat shock protein family B (small) member 1): Autosomal dominant Charcot-Marie-Tooth disease type 2F (ORPHA:99940, very frequent)
- SHANK3 (SH3 and multiple ankyrin repeat domains 3): Phelan-McDermid syndrome (OMIM:606232, frequent)
- UBTF (upstream binding transcription factor): Childhood-onset motor and cognitive regression syndrome with extrapyramidal movement disorder (ORPHA:500180, occasional)
- NEFL (neurofilament light chain): Charcot-Marie-Tooth disease type 2E (OMIM:607684, 2/2); Charcot-Marie-Tooth disease type 1F (ORPHA:101085, frequent)
- MECP2 (methyl-CpG binding protein 2): Atypical Rett syndrome (ORPHA:3095, occasional)
- CCT5 (chaperonin containing TCP1 subunit 5): Mutilating hereditary sensory neuropathy with spastic paraplegia (ORPHA:139578, very frequent)

Genes in whose patients this phenotype was looked for and not seen (1):
- PDK3 (pyruvate dehydrogenase kinase 3): Charcot-Marie-Tooth disease X-linked dominant 6 (OMIM:300905, 0/8)

Further genes annotated to more specific terms (30):
- DDHD1 (DDHD domain containing 1)
- UNC13A (unc-13 homolog A)
- TDP1 (tyrosyl-DNA phosphodiesterase 1)
- DST (dystonin)
- ATXN7L3 (ataxin 7 like 3)
- ZFHX2 (zinc finger homeobox 2)
- DNM1L (dynamin 1L)
- MPV17 (mitochondrial inner membrane protein MPV17)
- LRRC7 (leucine rich repeat containing 7)
- NGLY1 (N-glycanase 1)
- ATL1 (atlastin GTPase 1)
- GRIA3 (glutamate ionotropic receptor AMPA type subunit 3)
- SCN11A (sodium voltage-gated channel alpha subunit 11)
- IARS2 (isoleucyl-tRNA synthetase 2, mitochondrial)
- TRPM3 (transient receptor potential cation channel subfamily M member 3)
- TRIO (trio Rho guanine nucleotide exchange factor)
- NTRK1 (neurotrophic receptor tyrosine kinase 1)
- FLVCR1 (FLVCR choline and heme transporter 1)
- DEAF1 (DEAF1 transcription factor)
- HDAC4 (histone deacetylase 4)
- CLTCL1 (clathrin heavy chain like 1)
- RFX7 (regulatory factor X7)
- CACNA2D1 (calcium voltage-gated channel auxiliary subunit alpha2delta 1)
- TMEM218 (transmembrane protein 218)
- SNUPN (snurportin 1)
- SPTLC1 (serine palmitoyltransferase long chain base subunit 1)
- KDM5C (lysine demethylase 5C)
- PRDM12 (PR/SET domain 12)
- EBF3 (EBF transcription factor 3)
- TCP1 (t-complex 1)

Phenotype: Impaired pain sensation
Reduced ability to perceive painful stimuli.
Identifier: HP:0007328
Synonyms: Decreased pain sensation; Decreased pinprick sensation
Parent terms: is a Abnormality of pain sensation
Child terms with annotated genes: Pain insensitivity (36)
